L-ornithine transaminase activity
Saccharomyces cerevisiae S288C, Gene Ontology annotations

Catalysis of the reaction: a 2-oxocarboxylate + L-ornithine = L-glutamate 5-semialdehyde + an L-alpha-amino acid.

Identifier: GO:0004587
Synonyms: ornithine aminotransferase activity; ornithine-oxo-acid aminotransferase activity
Parent terms: is a transaminase activity
Aspect: molecular function
Evidence codes: IBA biological aspect of ancestor; IEA electronic annotation; IMP mutant phenotype; RCA reviewed computational analysis

Genes annotated directly (1):
- CAR2 (ornithine-oxo-acid transaminase): enables, IMP PMID:3036506; IEA; IBA; RCA (part of L-arginine catabolic process; occurs in cytosol; has input 2-oxoglutarate(2-); has input L-ornithinium(1+); has output L-glutamate(1-))
